Organism: Homo sapiens
Source: ChEA3 tissue library, lymphatic
Content: genes co-expressed with the factor in samples of this tissue

Co-expressed genes (300):
ZSWIM3, RBM45, ZNF132, OTUD6B, FASTKD5, HERC2P10, ZNF287, FAM185BP, GTF2E1, PRMT6, ANKRD13C, HACL1, ZNF776, MBLAC2, FANCM, AC011330.5, TRIM35, CMTR2, EXOC8, G3BP1, LARS2, ZCCHC4, DCLRE1A, ENOPH1, ARL6,
AP1AR, TSEN15, POLR1B, RFT1, ORC5, PACC1, DCAF4, UPRT, PDE12, CNOT7, RNF34, ZBTB9, AAGAB, USP38, SMG8, POLR2B, SELENOI, DDX28, SHLD3, FAM185A, TAS2R50, ELOVL5, KATNA1, KLHL18, PRORP,
RP11-544M22.13, PPAT, POMK, ZNF880, IGLV5-52, NAT1, TTC9C, ACTR8, YTHDF2, TTC27, NUDCD1, TYW2, ZUP1, DDX52, ZNF670, PIGN, ATPSCKMT, ESYT1, KBTBD4, GFM2, SNRNP40, ZSCAN12, POLR3B, SOCS4, TDP1,
MRPS30, UBIAD1, PET117, RAP1GDS1, FPGT, CTD-3105H18.16, R3HCC1L, MARS2, CRYZP1, TRAPPC11, CTD-3138B18.4, ZSCAN25, RP11-849F2.7, VMA21, ISY1, KRT89P, NDUFAF7, SUV39H2, ACAT2, PTDSS1, MTMR9, UBA52P8, RTCB, THUMPD1, FANCF,
TAS2R15P, RP11-956A19.1, PLEKHA8P1, ASB7, ZNF35, UHMK1, THOC3, ALKBH1, RP11-835E18.4, GUSBP4, ZNF304, EXOC7, POP1, ALG12, ZNF613, ZNF260, LDAH, YY2, ZSCAN9, CH17-431G21.1, RCHY1, SPDYE11, RBM12, NCBP1, POLR3F,
TFAM, MAPDA, GGACT, GCC1, GNPDA2, SMARCAD1, ZNF671, RP11-995C19.2, TMSB4Y, RP11-453E17.4, TIGD6, FBXO38, APEH, RP11-798G7.4, ZNF836, ZNF772, UBA6, CHIC1, ARMC1, SENP3-EIF4A1, ALKBH8, RP11-210N13.1, ZMYM1, ANKRD61, CEP44,
FYTTD1, GIN1, FAM114A2, ZKSCAN8, AC009237.8, RP11-484D2.3, CDC42P1, ZNF625-ZNF20, ERCC6L, GNAI3, DPP3, ZNF443, FASTKD3, RP11-178C3.6, ZNF615, ESCO1, TMEM184C, ZNF726, C1orf174, SEC23B, CDCA4, FOXN2, FAM234B, TAS2R20, RARS1,
ZNF227, YEATS4, DDX20, RP11-1415C14.3, DCAF17, PIGV, EIF2S1, ZDHHC13, MSL3B, UBE2F-SCLY, HK1, UEVLD, VPS33A, UTP18, GNL3L, TINF2, KICS2, ORC2, ZNF33A, EIPR1, LSM11, POLE2, RP11-395C3.1, TXLNA, HMGB3P4,
XPO4, RP11-511H9.3, XRCC6, XBP1P1, ACOT8, ARPP19, MTMR4, FRG1BP, TSN, ELMOD2, AARS2, CFL1P5, KNSTRN, TVP23B, RPS12P31, GTF2H2C_2, TBC1D3P5, ZNF317, STARD3NL, MFNG, GTF2H1, ATG5, AP3M2, POGK, CDC42,
GAPDHP42, CCDC15, ARL6IP1, RP11-111F5.6, MSANTD4, BRI3BPP1, TMTC4, CDC23, DR1, RP11-598P20.3, PMS2P2, UMPS, CIAO1, ASCC3, KARS1, RPUSD2, PRKAA1, TTC5, SLC7A5P1, HMGCR, SLC33A1, SRFBP1, RBL1, HMGN4, ARMCX5,
ATP6V1H, C10orf88, RP11-767L7.1, DPH2, RP11-420K14.6, ETAA1, RP3-382I10.7, VPS4B, ST3GAL1, FARS2, RP11-927P21.7, CDK7, ELP1, SFR1, LEO1, ELAC1, ZNF28, SMIM12, BORA, BNIP1, BUB3, BNIP2, CLP1, AL022067.1, ZNF547,
PIGS, AQR, C8orf44-SGK3, RP11-366M4.11, GIT2, LA16C-3G11.7, SRP72P2, BZW1, GSKIP, UBE4A, ABCA11P, SHPK, POLR1F, HSPE1-MOB4, AMMECR1, AP004289.2, AC141586.5, EPS15, PANK4, RP11-295P9.2, SECISBP2L, ACTL6A, ZSCAN21, ZNF559-ZNF177, KYAT3

Transcription factor: ZNF749 (zinc finger protein 749)
